Organism: Homo sapiens
Source: Harmonizome
curated annotations of genes with biological processes

UROD (tetrapyrrole catabolic process; The chemical reactions and pathways leading to the breakdown of tetrapyrroles, natural pigments containing four pyrrole rings joined by one-carbon units linking position 2 of one pyrrole ring to position 5 of the next. (Gene Ontology, GO_0033015))
AGBL1, AGBL4, AGBL5, AGTPBP1, FOLH1, FOLH1B (C-terminal protein deglutamylation; The removal of a C-terminal, gene-encoded glutamate residue from a protein. (Gene Ontology, GO_0035609))
PRKN, RAB7A (regulation of intralumenal vesicle formation)
GALP (behavioral response to starvation; Any process that results in a change in the behavior of an organism as a result of deprivation of nourishment. (Gene Ontology, GO_0042595))
NOD2 (detection of muramyl dipeptide; The series of events in which a muramyl dipeptide stimulus is received by a cell and converted into a molecular signal. Muramyl dipeptide is derived from peptidoglycan. (Gene Ontology, GO_0032498))
ABL1, LRRK2, PRKN, SULT1A3, TGM2 (response to dopamine; Any process that results in a change in state or activity of a cell or an organism (in terms of movement, secretion, enzyme production, gene expression, etc.) as a result of a dopamine stimulus. (Gene Ontology, GO_1903350))
LIPC (intermediate-density lipoprotein particle remodeling; The acquisition, loss or modification of a protein or lipid within an intermediate-density lipoprotein particle. (Gene Ontology, GO_0034373))
ACTN3, CFLAR (skeletal muscle atrophy; A process, occurring in skeletal muscle, that is characterized by a decrease in protein content, fiber diameter, force production and fatigue resistance in response to different conditions such as starvation, aging and disuse. (Gene Ontology, GO_0014732))
FLNB, NR1H3 (regulation of pancreatic juice secretion; Any process that modulates the rate, frequency or extent of pancreatic juice secretion, the regulated release of pancreatic juice by the exocrine pancreas into the upper part of the intestine. (Gene Ontology, GO_0090186))
CYP4F11, CYP4F12, CYP4F2, UBIAD1 (menaquinone metabolic process; The chemical reactions and pathways involving any of the menaquinones, quinone-derived compounds synthesized by intestinal bacteria. Structurally, menaquinones consist of a methylated naphthoquinone ring structure and side chains composed of a variable number of unsaturated isoprenoid residues. Menaquinones have vitamin K activity and are known as vitamin K2. (Gene Ontology, GO_0009233))
ADA, FCSK (nucleotide salvage; Any process which produces a nucleotide, a compound consisting of a nucleoside that is esterified with (ortho)phosphate or an oligophosphate at any hydroxyl group on the glycose moiety, from derivatives of it without de novo synthesis. (Gene Ontology, GO_0043173))
CD81, MESD, TNFAIP6, ZDHHC2 (positive regulation of receptor clustering)
TAFA1, TAFA3, SIX3 (neuroblast differentiation; The process in which a relatively unspecialized cell acquires specialized features of a neuroblast. There are at least four stages through which the pluripotent cells of epiblast or blastula become neuroblasts. (Gene Ontology, GO_0014016))
ENPP4 (ribonucleoside catabolic process; The chemical reactions and pathways resulting in the breakdown of any ribonucleoside, a nucleoside in which purine or pyrimidine base is linked to a ribose (beta-D-ribofuranose) molecule. (Gene Ontology, GO_0042454))
FPGS, FTCD, GCH1, MTHFD1L, PRKG2, QDPR (pteridine-containing compound metabolic process; The chemical reactions and pathways involving any compound containing pteridine (pyrazino(2,3-dipyrimidine)), e.g. pteroic acid, xanthopterin and folic acid. (Gene Ontology, GO_0042558))
CA2, SLC26A6 (positive regulation of dipeptide transport; Any process that activates or increases the frequency, rate or extent of dipeptide transport. (Gene Ontology, GO_2000880))
ABHD6, ACP6, GPAM, GPAT2, GPD1 (alditol phosphate metabolic process; The chemical reactions and pathways involving alditol phosphates, any phosphorylated polyhydric alcohol derived from the acyclic form of a monosaccharide by reduction of its aldehyde or keto group to an alcoholic group. (Gene Ontology, GO_0052646))
GREM1 (regulation of bone trabecula formation; Any process that modulates the frequency, rate or extent of bone trabecula formation. (Gene Ontology, GO_1900154))
DMC1, RAD51, RAD51C (DNA recombinase assembly; The aggregation, arrangement and bonding together of strand exchange proteins (recombinases) into higher order oligomers on single-stranded DNA. (Gene Ontology, GO_0000730))
COL4A1, CYP1B1, LRP5 (retinal blood vessel morphogenesis; The process whose specific outcome is the progression of a blood vessel of the retina over time, from its formation to the mature structure. (Gene Ontology, GO_0061304))
FOXO3, MYOG (positive regulation of muscle atrophy; Any process that activates or increases the frequency, rate or extent of muscle atrophy. (Gene Ontology, GO_0014737))
DUT (dUMP metabolic process; The chemical reactions and pathways involving dUMP, deoxyuridine (5'-)monophosphate (2'-deoxyuridine 5'-phosphate). (Gene Ontology, GO_0046078))
RARS1, RARS2 (arginyl-tRNA aminoacylation; The process of coupling arginine to arginyl-tRNA, catalyzed by arginyl-tRNA synthetase. In tRNA aminoacylation, the amino acid is first activated by linkage to AMP and then transferred to either the 2'- or the 3'-hydroxyl group of the 3'-adenosine residue of the tRNA. (Gene Ontology, GO_0006420))
GLI3 (thymocyte apoptotic process; Any apoptotic process in a thymocyte, an immature T cell located in the thymus. (Gene Ontology, GO_0070242))
FGFR2 (prostate gland morphogenetic growth; The differential increase in size or mass of the prostate gland that contributes to the gland attaining its form. (Gene Ontology, GO_0060737))
BAG3, HDAC6, MAPT, PRKN, TRIM37, UBD (inclusion body assembly; The aggregation, arrangement and bonding together of a set of components to form an inclusion body. (Gene Ontology, GO_0070841))
HOXA1, MTHFD1, MTHFD1L (embryonic neurocranium morphogenesis; The process in which the anatomical structures of the neurocranium are generated and organized during the embryonic phase. The neurocranium is the portion of the vertebrate skull surrounding the brain. (Gene Ontology, GO_0048702))
PAX8 (regulation of thyroid-stimulating hormone secretion; Any process that modulates the frequency, rate or extent of thyroid-stimulating hormone secretion. (Gene Ontology, GO_2000612))
BCAT1, BCAT2, HACL2, SDS, SDSL (branched-chain amino acid biosynthetic process; The chemical reactions and pathways resulting in the formation of amino acids containing a branched carbon skeleton, comprising isoleucine, leucine and valine. (Gene Ontology, GO_0009082))
COL2A1, NOG, OSR2, OXSR1, SLC2A10, WNT9A (embryonic skeletal joint development; The process, occurring during the embryonic phase, whose specific outcome is the progression of the skeletal joints over time, from formation to mature structure. (Gene Ontology, GO_0072498))

Collection: GO Biological Process Annotations 2023
